Organism: Mus musculus
Source: Mouse Genome Informatics, Mammalian Phenotype annotations of single-gene genotypes

Genes whose perturbation gives this phenotype (4):
- Angptl3 (angiopoietin-like 3): Angptl3<hypl>/Angptl3<hypl> PMID:11788823; Angptl3<tm1Akos>/Angptl3<tm1Akos> PMID:16081640
- Angptl4 (angiopoietin-like 4): Angptl4<tm1Akos>/Angptl4<tm1Akos> PMID:16081640
- Angptl8 (angiopoietin-like 8): Angptl8<tm1(KOMP)Vlcg>/Angptl8<tm1(KOMP)Vlcg> PMID:24043787
- Gm15441 (predicted gene 15441): Gm15441<em1Gonz>/Gm15441<em1Gonz> PMID:33203882

Phenotype: increased lipoprotein lipase activity
greater ability to catalyze the reaction: triacylglycerol + H2O = diacylglycerol + a carboxylate
Identifier: MP:0011578
Synonyms: increased clearing factor lipase activity; increased diacylglycerol hydrolase activity; increased diacylglycerol lipase activity; increased diglyceride lipase activity; increased lipemia-clearing factor; increased postheparin esterase activity
Parent terms: is a abnormal lipoprotein lipase activity; is a increased triglyceride lipase activity
